hemoglobinopathy
Mus musculus, Alliance of Genome Resources disease annotations

A group of inherited disorders characterized by structural alterations within the hemoglobin molecule.

Identifier: DOID:2860
Synonyms: hemoglobinopathies
Parent terms: is a congenital hemolytic anemia
Child terms with annotated genes: sickle cell disease (50); thalassemia (50); methemoglobinemia (10); hemoglobin C disease (5)
Evidence codes: IEA electronic annotation

Associated genes (5):
- Hbb-b1 (hemoglobin, beta adult major chain): implicated via orthology, IEA based on HBB (Hsa)
- Hbb-b2 (hemoglobin, beta adult minor chain): implicated via orthology, IEA based on HBB (Hsa)
- Hbb-bh2 (hemoglobin beta, bh2): implicated via orthology, IEA based on HBB (Hsa)
- Hbb-bs (hemoglobin, beta adult s chain): implicated via orthology, IEA based on HBB (Hsa)
- Hbb-bt (hemoglobin, beta adult t chain): implicated via orthology, IEA based on HBB (Hsa)

Further genes annotated to more specific terms (76):
- Apob (apolipoprotein B)
- Cyp2c29 (cytochrome P450, family 2, subfamily c, polypeptide 29)
- Apoe (apolipoprotein E)
- Ins2 (insulin II)
- Col1a1 (collagen, type I, alpha 1)
- Hbb-bh1 (hemoglobin Z, beta-like embryonic chain)
- Ackr1 (atypical chemokine receptor 1)
- Ins1 (insulin I)
- Hba (hemoglobin alpha chain complex)
- Il1b (interleukin 1 beta)
- Hbs1l (Hbs1-like (S. cerevisiae))
- C3 (complement component 3)
- Atrx (ATRX, chromatin remodeler)
- Gpx1 (glutathione peroxidase 1)
- Lbr (lamin B receptor)
- Gstm3 (glutathione S-transferase, mu 3)
- Gch1 (GTP cyclohydrolase 1)
- Hbb-bh0 (hemoglobin, beta, pseudogene bh0)
- Bcl11a (BCL11 transcription factor A)
- Nos3 (nitric oxide synthase 3, endothelial cell)
- Alad (aminolevulinate, delta-, dehydratase)
- Gstt1 (glutathione S-transferase, theta 1)
- Mthfr (methylenetetrahydrofolate reductase)
- Hbb-y (hemoglobin Y, beta-like embryonic chain)
- Vegfa (vascular endothelial growth factor A)
- Gsr (glutathione reductase)
- Hamp2 (hepcidin antimicrobial peptide 2)
- Ppp1r15a (protein phosphatase 1, regulatory subunit 15A)
- Gata1 (GATA binding protein 1)
- Cyb5r3 (cytochrome b5 reductase 3)
- Gh (growth hormone)
- Tert (telomerase reverse transcriptase)
- Cd40lg (CD40 ligand)
- Sftpa1 (surfactant associated protein A1)
- Hbb (hemoglobin beta chain complex)
- Tnf (tumor necrosis factor)
- Cyp2c39 (cytochrome P450, family 2, subfamily c, polypeptide 39)
- Spta1 (spectrin alpha, erythrocytic 1)
- Cyp2c50 (cytochrome P450, family 2, subfamily c, polypeptide 50)
- Cyb5r1 (cytochrome b5 reductase 1)
- Ephb4 (Eph receptor B4)
- Hba-a1 (hemoglobin alpha, adult chain 1)
- Cyp2c37 (cytochrome P450, family 2. subfamily c, polypeptide 37)
- Piezo1 (piezo-type mechanosensitive ion channel component 1)
- F2 (coagulation factor II)
- Il1a (interleukin 1 alpha)
- Gstm2 (glutathione S-transferase, mu 2)
- Hp (haptoglobin)
- Rr320
- Gstm1 (glutathione S-transferase, mu 1)
- Hk1 (hexokinase 1)
- F3 (coagulation factor III, tissue factor)
- Hfe (homeostatic iron regulator)
- Klf1 (Kruppel-like transcription factor 1 (erythroid))
- Mbl2 (mannose-binding lectin (protein C) 2)
- Il6 (interleukin 6)
- Hmbs (hydroxymethylbilane synthase)
- Slc4a1 (solute carrier family 4 (anion exchanger), member 1)
- Igfbp3 (insulin-like growth factor binding protein 3)
- Pon1 (paraoxonase 1)
- Cfb (complement factor B)
- Gstm6 (glutathione S-transferase, mu 6)
- Nppb (natriuretic peptide type B)
- Cd36 (CD36 molecule)
- Alb (albumin)
- Pgf (placental growth factor)
- Cttn (cortactin)
- Tgfb1 (transforming growth factor, beta 1)
- Cyp2c38 (cytochrome P450, family 2, subfamily c, polypeptide 38)
- H2-Ab1 (histocompatibility 2, class II antigen A, beta 1)
- Cyb5a (cytochrome b5 type A (microsomal))
- Mdfic (MyoD family inhibitor domain containing)
- Hamp (hepcidin antimicrobial peptide)
- Hmox1 (heme oxygenase 1)
- Hba-a2 (hemoglobin alpha, adult chain 2)
- Pecam1 (platelet/endothelial cell adhesion molecule 1)
